mmu-miR-143-5p
Mus musculus, DIANA-TarBase v9

Targets supported by HITS-CLIP (91):
Acer2, Aldoa, Ammecr1l, Arhgef7, Asb15, Atp1a1, Atp2b1, Atp8a1, Atxn1, Bcl2l2, C1qbp, Cdh2, Cfap45, Cnot1, Cops4, Cp, Cps1, Crk, Cutc, Cyp2e1, Dio1, Ecpas, Egr1, Etf1, Etfbkmt,
Fam76b, Fign, Gata6, Gatd3a, Glul, Gpr146, H6pd, Hal, Ik, Iqgap2, Itih2, Klf13, Kmt2a, Knop1, Krit1, Lamb2, Lrp1, Lrp10, Lsr, Ltbp3, Mapkapk2, Mnt, Nedd4, P4ha1, Paics,
Pbrm1, Pdcd6ip, Pdp2, Pepd, Pklr, Plscr2, Pnpla2, Ppp1r37, Prrc2c, Ptcd3, Ptprd, Rab22a, Ranbp9, Raph1, Rxra, Ryr2, Sgpl1, Sucla2, Suclg2, Szrd1, Taco1, Tax1bp1, Tesk1, Tgfbr2, Tle5,
Tpst1, Ttbk1, Ttn, Ubr3, Ubr4, Ugt2b34, Virma, Vmp1, Vps35, Wdr7, Xpo5, Zbtb33, Zfand3, Zhx3, Zmynd8, Znfx1

Targets supported by qCLASH (2):
- Creg1 (cellular repressor of E1A-stimulated genes 1)
- Gapdh (glyceraldehyde-3-phosphate dehydrogenase)
